# microtubule depolymerization

Organism: Candida albicans SC5314
Source: Gene Ontology annotations
Aspect: biological process
Evidence codes: IBA biological aspect of ancestor

The removal of tubulin heterodimers from one or both ends of a microtubule.

Genes annotated directly (1):
- KIP3 (tubulin-dependent ATPase): involved in, IBA

Further genes annotated to more specific terms (1):
CAALFM_C107360WA

Identifier: GO:0007019
Synonyms: microtubule disassembly; microtubule shortening
Parent terms: is a microtubule polymerization or depolymerization; is a protein depolymerization; is a supramolecular fiber organization
Child terms with annotated genes: astral microtubule depolymerization (1)
